Organism: Drosophila melanogaster
Source: GTRD 18.06 (part 1 of 2)
Method: at least one ChIP-seq meta-cluster of the factor in the promoter, -1000 to +100 bp from the transcription start site

Bound genes (5025):
128up 14-3-3epsilon 14-3-3zeta a6 Aatf ABCB7 Abcd1 Abcd3 abd-A Abi Abl Abp1 abs Acadvl Acat2 Acbp1 ACC Ack Ack-like ACOX1 acs Acsl Acsx1R Acsx2 Act42A
Act5C Actbeta Actn Actn3 ACXD Acyp2 Ada Ada2a Ada2b Adar Adck5 Adf1 AdipoR Adk2 adp Adsl Adss Aef1 Afg3l2 aft Afti ago AGO1 Agpat1 Agpat3
Agpat4 Agps agt AhcyL1 AIF AIMP1 Ak6 Akap200 akirin Akt Aladin AlaRS AlaRS-m Alas alc Ald1 Aldh-III Alg-2 Alg1 Alg11 Alg13 Alg2 Alg3 Alg9 Alh
alien ALiX AlkB Alp1 Alp12 alph alpha-Cat alpha-Catr alpha-Man-Ia alpha-Man-Ib alpha-Man-IIb alpha-Spec alpha4GT1 alphaSnap alphaTub84B alphaTub84D Als2 alt AMPdeam Amph amrt ana1 ana2 ana3 Ance
anchor Ank Ankle2 Ankrd49 anne Anp Ant2 AnxB11 AnxB9 aop aos Aos1 ap AP-1-2beta AP-1gamma AP-1sigma AP-2alpha AP-2mu Apc ApepP aPKC Apl apolpp app Appl
Aps apt Apt1 Aptx Arc1 Arc42 Archease Arf1 Arf4 Arf6 ArfGAP1 ArfGAP3 Arfip Arfrp1 Argk2 Arglu1 Argp ArgRS-m ari-1 ari-2 Arl2 Arl4 Arl5 Arl6IP1 Arms
Arp1 Arp10 Arp3 Arpc1 Arpc2 Arpc5 arr Ars2 Art1 Art4 Art7 Art8 Arts Arv1 arx Asap Asator Asciz asf1 ash1 ash2 Ask1 asl AsnRS AsnRS-m
Asph ASPP AspRS AspRS-m asrij asRNA:CR42254 asRNA:CR42547 asRNA:CR42871 asRNA:CR43425 asRNA:CR43463 asRNA:CR43467 asRNA:CR43470 asRNA:CR43609 asRNA:CR43629 asRNA:CR43786 asRNA:CR43833 asRNA:CR43933 asRNA:CR43957 asRNA:CR43964 asRNA:CR44019 asRNA:CR44031 asRNA:CR44067 asRNA:CR44107 asRNA:CR44169 asRNA:CR44291
asRNA:CR44367 asRNA:CR44368 asRNA:CR44375 asRNA:CR44381 asRNA:CR44390 asRNA:CR44431 asRNA:CR44653 asRNA:CR44807 asRNA:CR44843 asRNA:CR44850 asRNA:CR44866 asRNA:CR44962 asRNA:CR44982 asRNA:CR44989 asRNA:CR45126 asRNA:CR45264 asRNA:CR45481 asRNA:CR45525 asRNA:CR45612 asRNA:CR45874 asRNA:CR45891 asRNA:CR45895 asRNA:CR45912 asRNA:CR45928 asRNA:CR46070
asRNA:CR46082 asRNA:CR46093 asRNA:CR46262 asRNA:CR46263 ast AstA-R1 asun Asx Atac2 Atac3 Atat Atf6 Atg1 Atg13 Atg17 Atg18a Atg18b Atg2 Atg3 Atg4b Atg5 Atg8a ath atl atms
atos Atox1 ATP6AP2 ATP7 Atpalpha ATPCL ATPsynB ATPsynbeta ATPsynC ATPsynCF6 ATPsynD ATPsyndelta ATPsynE ATPsynF ATPsynG ATPsynO Atx2 Atxn7 aurA aurB aus aux ave awd Axn
Axs Axud1 B-H1 B4 B52 bab2 bai Baldspot ball bam Bap55 Bap60 barc bark baz bbc BBIP1 BBS1 bbx bc10 BCAS2 Bcat bcd BCL7-like bcn92
Bdbt bdg bdwf BEAF-32 beag beat-Ia bel Bem46 ben Bet1 Bet3 Bet5 beta'COP beta-Man beta-PheRS beta-Spec beta3GalTII beta4GalNAcTA betaCOP betaGlu betaTub56D BG642312 bgcn BHD bi
BI-1 bic BicC BicD Bicra bigmax Bin1 bisc blanks Blm Blos4 blot blp blw Bmcp bmm BNIP3 boca bocks BOD1 Boh2 boi bol bon bonsai
Boot bora BORCS5 BORCS6 BORCS7 borr botv br Br140 brat Brca2 Brd8 Bre1 Brms1 brn Bro Brr2 Bruce brun brv3 BRWD3 brwl bs bsd bsf
Bsg bsk BTBD9 BtbVII btd BthD Btk Btnd btz Bub1 BubR1 Buffy Bug22 BuGZ Bulli bun bur bves bwa Bx Bx42 bys c(3)G c11.1 c12.1
c12.2 C15 C3G CaBP1 cact cactin cad Cad87A Cadps Caf1-105 Caf1-180 Caf1-55 cal1 CalpA Calr Cals caly CaMKI CaMKII Camp cana CanB2 Cand1 CAP Cap-G
Cap-H2 Caper Capr caps car CASK casp caup cav caz Cbl Cbp20 Cbs Ccdc114 CCDC53 Ccdc85 CCHa1-R Ccm3 CCT2 CCT3 CCT4 CCT5 CCT6 CCT8 Ccz1
CD98hc CDase Cdc14 Cdc27 Cdc37 Cdc42 Cdc5 Cdc6 Cdc7 Cdep CdGAPr cdi Cdk1 Cdk12 Cdk2 CDK2AP1 Cdk7 Cdk9 cdm Cds Ced-12 Cen CenB1A CenG1A Cenp-C
Cep164 Cep97 Cerk cert cerv Cf2 Cfp1 Cftr cg CG10011 CG10026 CG10038 CG10055 CG10098 CG10137 CG10139 CG10147 CG10151 CG10171 CG10177 CG10209 CG10214 CG10232 CG10254 CG10265
CG10274 CG10283 CG10286 CG10321 CG10324 CG10332 CG10333 CG10336 CG10338 CG10340 CG10343 CG10347 CG10353 CG10375 CG10376 CG10383 CG10395 CG10405 CG10413 CG10417 CG10418 CG10428 CG10431 CG10433 CG10444
CG10445 CG10462 CG10465 CG10466 CG10492 CG10512 CG10516 CG10543 CG10555 CG10561 CG10565 CG10576 CG10581 CG10600 CG10602 CG10616 CG10628 CG10631 CG10646 CG10731 CG10738 CG1074 CG10747 CG10809 CG10859
CG10866 CG10874 CG10898 CG10903 CG10904 CG10914 CG1092 CG10931 CG10936 CG10947 CG10949 CG10959 CG10973 CG10979 CG10984 CG11007 CG1103 CG11030 CG11035 CG1105 CG11050 CG11052 CG11076 CG11089 CG11109
CG11122 CG11123 CG11125 CG11151 CG11168 CG11170 CG11180 CG11247 CG11248 CG11263 CG11267 CG11333 CG11334 CG11357 CG11360 CG11362 CG11367 CG11396 CG11413 CG1142 CG11436 CG11444 CG11454 CG11456 CG11504
CG11523 CG11537 CG11563 CG11583 CG11586 CG11593 CG11596 CG11597 CG11601 CG11608 CG1161 CG11617 CG11629 CG11638 CG11658 CG11694 CG11696 CG11699 CG11714 CG1172 CG11723 CG11737 CG11755 CG11756 CG11771
CG11777 CG11779 CG11788 CG11808 CG11815 CG11839 CG11857 CG11858 CG11882 CG11885 CG11906 CG11927 CG11964 CG11970 CG11975 CG11980 CG11983 CG11986 CG11999 CG12010 CG12016 CG12024 CG12025 CG12054 CG12065
CG12075 CG12084 CG12091 CG12093 CG12096 CG12104 CG12107 CG12112 CG12121 CG12123 CG12128 CG12129 CG12159 CG12177 CG12194 CG12213 CG12219 CG12236 CG12237 CG12253 CG12299 CG12316 CG12321 CG1233 CG12384
CG12395 CG12477 CG12520 CG12547 CG12567 CG12576 CG12608 CG12617 CG12643 CG1265 CG12698 CG12702 CG12713 CG12746 CG1275 CG12783 CG12795 CG12818 CG12849 CG12851 CG12863 CG12895 CG12909 CG12929 CG12945
CG12974 CG12986 CG12991 CG13001 CG13004 CG13014 CG13032 CG1307 CG13086 CG13088 CG13096 CG13117 CG13123 CG1316 CG1317 CG13177 CG13185 CG13192 CG13204 CG13220 CG13284 CG13295 CG13326 CG13339 CG13344
CG13380 CG13392 CG13398 CG13430 CG1344 CG13484 CG13501 CG13531 CG1354 CG13551 CG13560 CG13585 CG13599 CG1360 CG13603 CG13609 CG13623 CG13625 CG13630 CG13667 CG13671 CG13689 CG13692 CG13698 CG13707
CG1371 CG13751 CG13760 CG13766 CG13775 CG13784 CG13806 CG13807 CG13868 CG13876 CG13896 CG13912 CG13917 CG13926 CG13949 CG13955 CG13994 CG14005 CG14036 CG14043 CG14052 CG1407 CG14074 CG14130 CG14135
CG1416 CG14174 CG1418 CG14186 CG14194 CG14196 CG14207 CG14220 CG14223 CG14229 CG14230 CG14232 CG14244 CG14252 CG14292 CG14294 CG14312 CG14321 CG14322 CG14339 CG14352 CG1440 CG14408 CG14411 CG14414
CG14435 CG14442 CG14450 CG14451 CG14464 CG14478 CG14480 CG14545 CG14561 CG14562 CG14621 CG14635 CG14641 CG14645 CG14646 CG14647 CG14657 CG14664 CG14671 CG14683 CG14696 CG14710 CG14712 CG14715 CG14722
CG14757 CG14762 CG14764 CG14767 CG14795 CG14803 CG14810 CG14818 CG14829 CG1486 CG14860 CG14864 CG14903 CG1492 CG14966 CG14968 CG14969 CG14985 CG14990 CG14995 CG15012 CG15014 CG15025 CG15082 CG15083
CG15097 CG15098 CG15099 CG15111 CG15117 CG15118 CG15120 CG1513 CG15141 CG15160 CG15213 CG15237 CG15279 CG1532 CG15356 CG15362 CG15375 CG15386 CG15390 CG1542 CG15435 CG15443 CG15445 CG15465 CG15517
CG15525 CG15528 CG15530 CG15533 CG15536 CG15544 CG15561 CG15601 CG1571 CG15715 CG15717 CG1572 CG15739 CG15742 CG15743 CG15747 CG1575 CG15771 CG1578 CG15812 CG15814 CG15877 CG15891 CG15892 CG15912
CG15914 CG15916 CG1598 CG1607 CG1620 CG1622 CG1628 CG1632 CG1637 CG1648 CG1662 CG1663 CG16700 CG1671 CG16711 CG16736 CG1677 CG16787 CG16868 CG16888 CG16896 CG16903 CG16935 CG16972 CG16974
CG17002 CG1703 CG17065 CG17068 CG17078 CG17127 CG17141 CG17162 CG17186 CG17202 CG17219 CG17230 CG17249 CG17271 CG17292 CG17327 CG17328 CG17364 CG1737 CG1738 CG17385 CG17486 CG17490 CG17493 CG17508
CG17528 CG17544 CG17562 CG17568 CG17574 CG17597 CG17625 CG1764 CG17648 CG17660 CG17681 CG17683 CG17712 CG17721 CG17734 CG17746 CG17754 CG17816 CG17834 CG17841 CG17855 CG17883 CG17977 CG18011 CG18048
CG18081 CG1812 CG18170 CG18178 CG1824 CG18259 CG18343 CG18418 CG18476 CG18508 CG18528 CG18659 CG18661 CG18749 CG18766 CG18809 CG18870 CG1902 CG1910 CG1927 CG1943 CG1965 CG1983 CG1998 CG2003
CG2006 CG2017 CG2059 CG2082 CG2116 CG2162 CG2182 CG2202 CG2211 CG2218 CG2224 CG2225 CG2246 CG2247 CG2260 CG2310 CG2321 CG2519 CG2604 CG2614 CG2617 CG2685 CG2691 CG2694 CG2698
CG2701 CG2712 CG2747 CG2765 CG2767 CG2790 CG2794 CG2818 CG2852 CG2875 CG2887 CG2906 CG2909 CG2921 CG2924 CG2926 CG2931 CG2972 CG2991 CG2993 CG30001 CG30015 CG30016 CG30020 CG3008
CG3009 CG30091 CG30096 CG30120 CG30122 CG30156 CG30159 CG30161 CG30183 CG3021 CG30289 CG30291 CG30338 CG30344 CG30349 CG3036 CG30379 CG3038 CG30389 CG30392 CG30394 CG3040 CG30414 CG30423 CG30428
CG3045 CG30467 CG30496 CG3061 CG3065 CG3071 CG3085 CG31021 CG31036 CG3104 CG31041 CG31064 CG3107 CG31075 CG31100 CG31109 CG31122 CG31125 CG31126 CG31141 CG31211 CG31220 CG31223 CG31224 CG31229
CG31278 CG31279 CG31344 CG31368 CG31381 CG31441 CG31457 CG31460 CG31495 CG31510 CG31516 CG31522 CG31523 CG31550 CG31601 CG31626 CG3163 CG31635 CG31637 CG31638 CG3165 CG31650 CG31678 CG31688 CG31689
CG31715 CG31717 CG31729 CG31743 CG31751 CG31759 CG31776 CG31789 CG31798 CG31875 CG31922 CG31928 CG31937 CG31955 CG31957 CG31974 CG3198 CG31998 CG32017 CG32022 CG32061 CG32099 CG32100 CG32104 CG32107
CG32147 CG32176 CG32221 CG3223 CG32243 CG3225 CG3226 CG32262 CG32263 CG32264 CG32276 CG32280 CG32301 CG32313 CG32318 CG32344 CG32409 CG32425 CG32428 CG32436 CG32448 CG32452 CG32473 CG32486 CG3253
CG32536 CG32537 CG32573 CG32576 CG32590 CG32599 CG32638 CG32647 CG32679 CG32767 CG3277 CG32772 CG32808 CG3281 CG32812 CG32814 CG32832 CG3294 CG33017 CG33062 CG33090 CG33095 CG33096 CG33107 CG33111
CG33144 CG33155 CG33158 CG33169 CG33170 CG33177 CG33203 CG33217 CG33228 CG33229 CG33230 CG33272 CG33298 CG33303 CG33307 CG33331 CG33332 CG3337 CG33453 CG33465 CG33493 CG33494 CG33506 CG3358 CG33635
CG33672 CG33679 CG33695 CG33722 CG33791 CG33792 CG3386 CG33932 CG33941 CG33958 CG33981 CG33995 CG34001 CG34005 CG34012 CG34015 CG34033 CG34039 CG34054 CG3407 CG3408 CG34117 CG34126 CG34132 CG34163
CG34183 CG34195 CG34199 CG3420 CG34200 CG34203 CG34228 CG34242 CG34250 CG34253 CG34284 CG34288 CG34290 CG34299 CG3430 CG34308 CG34310 CG34313 CG34315 CG34323 CG3434 CG34345 CG34355 CG3436 CG3437
CG34376 CG34396 CG3500 CG3505 CG3520 CG3527 CG3529 CG3534 CG3548 CG3552 CG3556 CG3558 CG3566 CG3587 CG3594 CG3609 CG3625 CG3626 CG3634 CG3638 CG3651 CG3652 CG3662 CG3698 CG3702
CG3704 CG3726 CG3735 CG3744 CG3748 CG3764 CG3776 CG3788 CG3803 CG3808 CG3815 CG3817 CG3847 CG3857 CG3862 CG3902 CG3909 CG3918 CG40045 CG40191 CG4022 CG40228 CG4025 CG4036 CG4041
CG4042 CG4045 CG4049 CG4069 CG4080 CG4098 CG4101 CG41099 CG41128 CG4119 CG41378 CG4174 CG4199 CG4210 CG42238 CG42239 CG42260 CG42268 CG42306 CG42336 CG42340 CG42353 CG42360 CG42361 CG42371
CG42374 CG42375 CG42379 CG4238 CG42380 CG42381 CG4239 CG42445 CG42455 CG42495 CG42496 CG42497 CG42512 CG42516 CG42518 CG42526 CG42535 CG42536 CG42542 CG42553 CG42568 CG4259 CG42613 CG42637 CG42680
CG4269 CG42699 CG42711 CG42714 CG42724 CG42748 CG42788 CG42806 CG4281 CG42810 CG42813 CG4282 CG42832 CG42837 CG4286 CG4291 CG4293 CG4294 CG4297 CG43062 CG43072 CG43163 CG43190 CG43191 CG43229
CG43293 CG43322 CG43342 CG43367 CG4338 CG4364 CG43658 CG43737 CG43844 CG43886 CG4390 CG43954 CG44000 CG44001 CG4404 CG44088 CG44194 CG44286 CG4440 CG4452 CG44532 CG44774 CG44838 CG4496 CG4502
CG45049 CG45084 CG45085 CG45086 CG45088 CG45089 CG45100 CG4511 CG45218 CG4537 CG4572 CG4592 CG4596 CG4598 CG4610 CG4612 CG4615 CG4619 CG4622 CG46280 CG46281 CG46306 CG46311 CG46312 CG46319
CG4645 CG4658 CG4678 CG4679 CG4686 CG4707 CG4730 CG4751 CG4768 CG4789 CG4806 CG4820 CG4853 CG4860 CG4882 CG4896 CG4911 CG4927 CG4942 CG4949 CG4951 CG4968 CG4970 CG4972 CG4975
CG4984 CG4991 CG5003 CG5004 CG5026 CG5039 CG5056 CG5068 CG5080 CG5087 CG5104 CG5112 CG5114 CG5126 CG5131 CG5149 CG5180 CG5181 CG5196 CG5214 CG5235 CG5245 CG5250 CG5262 CG5273
CG5276 CG5290 CG5292 CG5339 CG5346 CG5355 CG5359 CG5390 CG5439 CG5445 CG5446 CG5447 CG5455 CG5478 CG5504 CG5510 CG5532 CG5554 CG5555 CG5569 CG5592 CG5641 CG5664 CG5674 CG5676
CG5715 CG5721 CG5726 CG5727 CG5731 CG5742 CG5758 CG5767 CG5776 CG5793 CG5805 CG5815 CG5823 CG5828 CG5846 CG5854 CG5877 CG5885 CG5886 CG5902 CG5913 CG5916 CG5946 CG5973 CG5989
CG6013 CG6023 CG6040 CG6051 CG6073 CG6094 CG6153 CG6154 CG6178 CG6179 CG6191 CG6195 CG6236 CG6276 CG6282 CG6294 CG6299 CG6310 CG6324 CG6329 CG6340 CG6345 CG6409 CG6418 CG6420
CG6421 CG6425 CG6428 CG6429 CG6465 CG6470 CG6479 CG6511 CG6550 CG6567 CG6574 CG6583 CG6602 CG6607 CG6610 CG6621 CG6650 CG6654 CG6656 CG6659 CG6664 CG6674 CG6685 CG6686 CG6689
CG6693 CG6695 CG6707 CG6724 CG6761 CG6766 CG6788 CG6791 CG6805 CG6833 CG6843 CG6878 CG6885 CG6923 CG6928 CG6937 CG6961 CG6962 CG6966 CG6983 CG7006 CG7029 CG7044 CG7049 CG7065
CG7071 CG7110 CG7120 CG7130 CG7133 CG7148 CG7156 CG7166 CG7168 CG7182 CG7202 CG7215 CG7218 CG7220 CG7227 CG7231 CG7239 CG7272 CG7275 CG7322 CG7326 CG7332 CG7369 CG7379 CG7382
CG7394 CG7407 CG7430 CG7457 CG7483 CG7484 CG7492 CG7506 CG7509 CG7518 CG7519 CG7523 CG7530 CG7544 CG7546 CG7564 CG7565 CG7582 CG7600 CG7611 CG7639 CG7650 CG7655 CG7656 CG7692
CG7706 CG7707 CG7728 CG7739 CG7744 CG7745 CG7755 CG7766 CG7772 CG7785 CG7791 CG7840 CG7849 CG7857 CG7872 CG7879 CG7881 CG7889 CG7914 CG7920 CG7943 CG7945 CG7950 CG7963 CG7966
CG7970 CG7974 CG7985 CG7987 CG7997 CG8004 CG8010 CG8026 CG8031 CG8036 CG8043 CG8064 CG8089 CG8093 CG8097 CG8112 CG8132 CG8135 CG8152 CG8155 CG8159 CG8173 CG8176 CG8187 CG8188
CG8195 CG8204 CG8209 CG8230 CG8243 CG8249 CG8281 CG8298 CG8306 CG8312 CG8323 CG8326 CG8366 CG8379 CG8388 CG8389 CG8399 CG8401 CG8405 CG8414 CG8441 CG8460 CG8468 CG8475 CG8478
CG8500 CG8507 CG8516 CG8520 CG8526 CG8531 CG8569 CG8611 CG8613 CG8617 CG8620 CG8635 CG8671 CG8675 CG8677 CG8679 CG8726 CG8728 CG8765 CG8778 CG8788 CG8814 CG8818 CG8833 CG8834
CG8837 CG8839 CG8858 CG8861 CG8892 CG8924 CG8927 CG8929 CG8944 CG8950 CG8993 CG9003 CG9008 CG9018 CG9030 CG9062 CG9067 CG9068 CG9084 CG9107 CG9132 CG9135 CG9154 CG9166 CG9171
CG9175 CG9205 CG9215 CG9231 CG9281 CG9288 CG9300 CG9302 CG9304 CG9328 CG9330 CG9331 CG9344 CG9346 CG9356 CG9380 CG9393 CG9399 CG9426 CG9436 CG9467 CG9536 CG9577 CG9588 CG9609
CG9626 CG9630 CG9636 CG9641 CG9643 CG9662 CG9663 CG9674 CG9705 CG9706 CG9743 CG9752 CG9775 CG9776 CG9784 CG9795 CG9799 CG9801 CG9839 CG9849 CG9853 CG9855 CG9875 CG9890 CG9902
CG9920 CG9921 CG9932 CG9933 CG9945 CG9986 CG9988 CG9992 chb Chc Chchd2 Chchd3 Chd1 Chd3 CheA56a CheB42c CheB93a CheB93b Chi chic chico chif chinmo ChLD3 chm
Chmp1 chn Chpf chrb ci Ciao1 CIAPIN1 cib cic cindr Cip4 Cipc Cisd2 Ciz1 ck Cka CkIalpha CkIIalpha CkIIalpha-i1 CkIIalpha-i3 CkIIbeta ckn Cks30A Cks85A cl
Clamp Claspin Clbn ClC-b ClC-c Clic CLIP-190 Clp ClpP ClpX CLS clu cmb cmet Cmtr1 cn Cnb CNBP cnc cni cnn cno Cnot4 Cnx99A Coa7
Coa8 cold colt comt Cont conv Coprox Coq2 Coq4 Coq9 CoRest Corin corn coro cort Cortactin cos Cox17 COX4 COX5A COX5B COX6B COX7A COX7AL2 COX7C
COX8 Cp110 Cp190 cpa Cpes cpo Cpr Cpr47Ee Cpr60D Cpsf160 Cpsf6 Cpsf73 CR15345 CR18217 CR33221 CR33222 CR33318 CR43142 CR43158 CR43240 CR43361 CR43670 CR43671 CR45315 CR45716
crb crc CrebB Creld CRIF crim Crk crm crok crol crp Crtc Cse1 Csk CSN3 CSN4 CSN6 CSN7 CSN8 Csp CstF50 CstF64 csul csw cta
CtBP CTCF CtIP Ctl2 ctp Ctr1B Ctr9 ctrip CtsB CtsF CtsK1 CtsL4 Ctu2 Cubn2 cue cuff Cul1 Cul2 Cul3 Cul4 Cul5 Cul6 cutlet cv cyc
CycA CycB CycB3 CycC CycD CycE CycH CycK CycT CycY Cyfip Cyp1 Cyp12b2 cyp33 Cyp40 Cyp6a16 Cyp6a22 cype cyr cyst Cyt-b5 Cyt-c-p Cyt-c1 D19B D2hgdh
d4 da DAAM Daao1 Dab dac dachs daed Dap160 Dark Daxx Dbct Dbp80 Dci dco Dcp-1 DCP1 Dcps Dcr-2 DCTN1-p150 DCTN3-p24 DCTN5-p25 DCTN6-p27 Dd Ddrgk1
Ddx1 Deaf1 Dek del deltaCOP Den1 Der-1 Dfd Dg Dgkepsilon dgo Dgp-1 dgrn dgt1 dgt2 dgt3 dgt6 Dh44 Dhc36C Dhc64C Dhdds Dhpr Dhps Dhx15 dia
Diap1 Diedel Dif Dip-C DIP1 DIP2 Dis3 Dis3l2 disco-r disp Dlc90F Dlg5 Dlic Dlip2 dlp dlt DMAP1 dmpd dmrt93B dmt Dmtn DnaJ-1 DnaJ-60 DnaJ-H DNAlig1
dnt Doa dob dock dod Dok Dolk dom dome dop Dora dos Dp Dp1 Dpck DPCoAC Dph1 Dph2 Dph4 Dph5 Dpit47 Dpm1 Dpm2 Dpm3 dpr18
dpr19 dpr2 Dpy-30L1 Dr Drak Drat dre4 Dredd Dref Drep2 Drgx drk Droj2 Dronc drongo drosha Drp1 drpr dsh Dsp1 dtn Duba DUBAI dup Dus3
dUTPase dwg dx Dyb Dyrk3 E(bx) E(Pc) e(r) E(spl)m3-HLH E(spl)mbeta-HLH E(var)3-9 e(y)2b e(y)3 E2f1 E2f2 E5 ea Eaf Eaf6 eag ear eas ebd1 ebi ec
ecd Echs1 eco ECSIT Edc3 Edem1 Edem2 EDTP eEF1alpha1 eEF1alpha2 eEF1beta eEF1delta eEF1gamma eEF2 eEF5 eff Efr Egfr egg egh egl Eglp1 Egm Eh Ehbp1
eIF1 eIF1A eIF2A eIF2alpha eIF2Bdelta eIF2Bepsilon eIF2beta eIF3a eIF3b eIF3c eIF3d1 eIF3e eIF3f1 eIF3g1 eIF3h eIF3i eIF3j eIF3k eIF3l eIF3m eIF4A eIF4B eIF4E1 eIF4G2 eIF4H1
eIF5 eIF6 Eip63E Eip75B elB elg1 elm EloB Elp1 Elp2 Elp3 Elp4 Elp5 ema emb EMC1 EMC10 EMC2A EMC3 EMC5 EMC6 EMC7 EMC8-9 emei ems
en ena enc EndoA EndoB EndoG EndoGI endos Eno enok Enoph ens Ent1 Ent2 Eo Eogt Eph Ephrin Epp Eps-15 epsilonCOP Ercc1 eRF1 eRF3 Ero1L
ERp60 ERR esc escl Esyt2 Etl1 Ets96B Ets97D Evi5 exd Exn Exo84 ey eyg fab1 fabp Faf2 Fak fal FAM21 Fam92 Fancd2 Fancm fand Fas1
Fatp1 fax FBgn0003888 FBgn0010812 FBgn0014002 FBgn0015393 FBgn0022772 FBgn0025683 FBgn0026370 FBgn0027885 FBgn0028974 FBgn0030170 FBgn0031821 FBgn0031842 FBgn0032906 FBgn0033356 FBgn0033465 FBgn0035707 FBgn0035987 FBgn0036660 FBgn0036998 FBgn0036999 FBgn0037010 FBgn0038421 FBgn0038639
FBgn0039177 FBgn0039450 FBgn0039959 FBgn0040237 FBgn0044510 FBgn0051713 FBgn0052226 FBgn0053199 FBgn0058178 FBgn0082953 FBgn0259234 FBgn0259700 FBgn0259704 FBgn0259705 FBgn0259979 FBgn0260441 FBgn0261014 FBgn0261353 FBgn0261381 FBgn0262511 FBgn0263740 FBgn0263755 FBgn0264740 FBgn0264741 FBgn0264751
FBgn0264816 FBgn0265182 FBgn0265189 FBgn0265190 FBgn0265193 FBgn0265434 FBgn0266452 FBgn0267727 FBgn0267912 FBgn0284250 FBgn0285962 Fbl6 FBXO11 Fbxo42 Fdh fdl Fdx2 FeCH Fem-1 Fen1 feo Fer2LCH Fer3 Fgop2 Fhos
Fib Fibp fidipidine Fign Fim fipi Fis1 Fit1 Fitm Fkbp12 Fkbp39 Fkbp59 fl(2)d FLASH flfl fliI Flo2 flw Fmr1 foi for FoxK Fpps fra frc

Factor: CG1894 (uncharacterized protein)
